Organism: Homo sapiens
Source: UniBind robust binding sites (part 7 of 7)
Method: ChIP-seq peaks with a well-placed motif match, within 1000 bases of a transcription start site; from most of the collection's experiments

Genes with a site, most supported first, continued:
ENSG00000289511, XKR3, TMEM121B, LINC01664, HDHD5, HDHD5-AS1, ATP6V1E1, LINC00528, MIR648, MICAL3, DGCR2, AC004471.1, ENSG00000260924, ENSG00000289481, CLTCL1, ENSG00000287146, GP1BB, GNB1L, RTL10, ENSG00000289960, COMT, MIR3618, AC006547.2, RTN4R, DGCR6L,
AC007663.3, AC007663.4, ENSG00000290950, ZNF74, AC007731.3, SERPIND1, LZTR1, AC002470.1, SLC7A4, ENSG00000291240, BCRP2, CCDC116, MIR301B, TOP3B, IGLVI-70, IGLVV-66, ENSG00000233720, ENSG00000227710, ENSG00000254308, IGLV6-57, IGLV11-55, VPREB1, IGLV1-51, IGLV1-44, IGLV7-43,
IGLV1-41, ENSG00000230821, ZNF280B, IGLV3-25, IGLV3-21, IGLV3-19, ENSG00000275772, IGLV4-3, IGLC1, IGLC5, RSPH14, RPS10P30, ENSG00000227755, FAM230I, AP000345.2, ENSG00000275609, CHCHD10, MMP11, SMARCB1, SLC2A11, AP000350.5, GGT5, ENSG00000225098, AP000355.1, BCRP3,
LOC105372969, IGLL3P, LRP5L, AL022324.3, CRYBB2P1, TFIP11, TFIP11-DT, ENSG00000213707, AL020994.1, MIR3199-1, TTC28, XBP1, Z93930.3, ZNRF3, ENSG00000242156, LOC102723305, AC000035.1, NIPSNAP1, ZMAT5, UQCR10, AC004882.3, MIR6818, ENSG00000227201, LOC105372988, LIF,
LIF-AS2, ENSG00000279699, MTFP1, LOC107985579, TCN2, SLC35E4, INPP5J, LIMK2, PIK3IP1, ENSG00000228839, ENSG00000213888, RPS26P59, MIR7109, PISD, PRR14L, SLC5A1, RFPL2, SLC5A4-AS1, RTCB, LINC01399, MIR3909, MIR6069, Z82244.2, RASD2, MB,
APOL3, APOL2, AL022313.3, CSF2RB, ENSG00000272694, AL022315.1, LGALS1, GCAT, MIR658, EIF3L, PICK1, TPTEP2-CSNK1E, ENSG00000291015, KCNJ4, CBY1, FAM227A, TOMM22, ENSG00000228274, AL021707.8, NPTXR, APOBEC3F, LOC107985563, ENSG00000279833, AL031590.1, PDGFB,
TAB1, ENSG00000226085, RN7SKP210, TMA7B, SACK1F, ENSG00000229999, ENSG00000289292, MIR4766, EP300, MIR1281, L3MBTL2, ZC3H7B, DESI1, XRCC6, SEPTIN3, SMDT1, TCF20, ENSG00000182057, NFAM1, RRP7A, CYB5R3, MCAT, TSPO, EFCAB6, EFCAB6-DT,
PNPLA3, PHF21B, AL008718.2, SMC1B, RIBC2, Z95331.1, WNT7B, ENSG00000231711, ENSG00000289160, ENSG00000235159, ENSG00000289044, TRMU, TBC1D22A, TRCR1, TBC1D22A-AS1, BRD1, AL671710.1, IL17REL, AL022328.3, SELENOO, TRABD-AS1, TUBGCP6, ENSG00000288871, HDAC10, CR559946.1,
PPP6R2, NCAPH2, SCO2, ENSG00000273272, ENSG00000289947, KLHDC7B, ENSG00000251322, RPL23AP82, LRRN1, ENSG00000144455, ENSG00000275981, BHLHE40, BHLHE40-AS1, EDEM1, AC026202.3, AC026202.1, TTLL3, JAGN1, PRRT3-AS1, PRRT3, EMC3, ENSG00000291224, IRAK2, ENSG00000272410, SEC13,
ATP2B2, ATG7, TAMM41, ENSG00000225275, RAF1, ENSG00000290072, ENSG00000231362, ENSG00000223398, SLC6A6, AC090957.1, EAF1, METTL6, ENSG00000249786, AC090945.1, LINC00690, PLCL2, RNU7-10P, ENSG00000228956, SAP18P3, ENSG00000289130, LRRC3B, ENSG00000225386, ENSG00000272282, H3P11, ZNF860,
DYNC1LI1, TRIM71, FBXL2, LOC124909362, DCLK3, MIR26A1, PLCD1, MYD88, SLC22A14, XYLB, ACVR2B-AS1, CCR8, EEF1A1P24, SLC25A38, AC104850.2, ENSG00000289279, RPL14, ZNF620, EEF1GP3, RPL7AP83, ENSG00000232354, ZBTB47, LOC124906232, HHATL, HIGD1A,
ENSG00000280571, ZNF662, ANO10, ABHD5, ZNF852, ZNF502, ZNF501, TMEM42, MIR564, ENSG00000252410, ENSG00000232455, CXCR6, ENSG00000288703, CCR1, ENSG00000288724, LRRC2-AS1, CCDC12, SPMIP3P1, SMARCC1, VPS26BP1, RPS27P30, FBXW12, PLXNB1, CELSR3, NCKIPSD,
IP6K2, PRKAR2A, PRKAR2A-AS1, P4HTM, LOC124909376, MIR425, KLHDC8B, IHO1, BSN, MST1, AMIGO3, INKA1, SEMA3F, LINC03143, CISH, DOCK3, MIR4787, RBM15B, RAD54L2, PCBP4, ABHD14A-ACY1, ABHD14A, ENSG00000272762, DUSP7, TLR9,
ENSG00000173366, MIRLET7G, STAB1, MIR8064, STIMATE, STIMATE-MUSTN1, DCP1A, CACNA1D, ACTR8, ENSG00000240708, SPATA12, AC097358.2, DNAH12, ARF4, ENSG00000272146, AC137936.1, DNASE1L3, PDHB, FAM3D-AS1, AC138057.1, FHIT, CEP15, PTPRG-AS1, ENSG00000239926, KBTBD8,
AC020655.1, SAMMSON, EIF4E3, CCDC137P2, AC105265.4, AC112219.2, LOC124909396, ENSG00000241622, LINC00960, LINC02050, VGLL3, EPHA3, CLDND1, CLDND1-AS1, ENSG00000250562, CPOX, ENSG00000244153, ENSG00000239445, LINC00973, ADGRG7, ENSG00000243495, ENSG00000175841, RDUR, AC079382.2, ENSG00000242759,
DUBR, ENSG00000239828, LINC01990, HHLA2, RETNLB, TRAT1, CD96, GCSAM, TBILA, LOC105374042, BTLA, CD200R1, LOLI1, ENSG00000239453, ENSG00000239280, AC093010.2, ZBTB20-AS4, LOC124909412, CFAP91, ENSG00000285585, PARLP1, FSTL1, RABL3, GTF2E1, RNU4-62P,
RN7SL172P, ILDR1, CSTA, FAM162A, ENSG00000275348, HSPBAP1, KALRN, ENSG00000244286, 7SK, RNU6-232P, SLC41A3, SLC41A3-AS1, LOC124909426, KLF15, ENSG00000289641, ENSG00000290035, LINC01471, ENSG00000282975, RNA5SP139, SEC61A1, RPS15AP16, ACAD9, ACAD9-DT, CNBP, LOC105374101,
COPG1, HMCES, AC137695.3, H1-10, RPL32P3, TMCC1, LOC124906340, TRH, ALG1L2, NUDT16, NUDT16-DT, BCL2L12P1, ACP3, C3orf36, SLCO2A1, EPHB1, SLC35G2, LINC01210, ENSG00000286396, DBR1, NME9, FAIM, LINC01391, CLSTN2, SLC25A36,
RPL31P21, ENSG00000249540, LRRC78P, RNF7, ENSG00000285558, TFDP2, PCOLCE2, ENSG00000241695, CPA3, AC093001.2, RNF13, RNU6-720P, PFN2, ENSG00000241143, SIAH2, GPR171, P2RY12, AADACP1, AC026347.1, P2RY1, RAP2B, LOC105374171, ENSG00000242925, RPL6P7, SSR3,
LINC02029, LINC00880, PTX3, SHOX2, LXN, IQCJ-SCHIP1, RPL35AP10, B3GALNT1, AC079910.1, LINC01322, GOLIM4, AC069243.1, ENSG00000206120, ACTRT3, AC078802.1, LRRC31, RNU4-38P, RNU6-315P, PHC3, SKIL, PLD1, LINC02068, LINC00578, KCNMB3, CCDC39-AS1,
CCDC39, AC021055.1, YEATS2, MAP6D1, MIR4448, ABCC5-AS1, ABCC5, ABCF3, CAMK2N2, CLCN2, ENSG00000289500, ENSG00000288576, MAP3K13, RPL34P10, MIR548AQ, IGF2BP2, DGKG, ENSG00000197099, RNU6-1105P, ENSG00000289971, RTP4, BCL6, BCL6-AS1, ENSG00000289331, ENSG00000290021,
LPP, LPP-AS2, FGF12-AS2, MB21D2, ENSG00000232874, ENSG00000225742, AC117469.1, ATP13A3, XXYLT1, ENSG00000224614, RNU7-18P, UBXN7-AS1, MELTF, ENSG00000286870, PIGG, IDUA, ENSG00000215367, ENSG00000273179, SPON2, NICOL1, ASPNAT, TNIP2, ADD1, ENSG00000278778, STX18-IT1,
WFS1, AC097382.3, CFAP184-OT1, LOC389199, ABLIM2, ENSG00000290015, HTRA3, FAM86KP, LOC105369250, FAM86MP, RNA5SP155, ENSG00000246095, KLF17P2, ZBED11, ENSG00000288606, MED28, MED28-DT, ZCCHC4, ANAPC4, SLC34A2, SEL1L3, ENSG00000250038, AC016687.2, PGCKA1, TBC1D1,
LINC01259, ENSG00000231160, TLR10, TLR6, FAM114A1, MIR574, TMEM156, WDR19, ENSG00000249207, LIAS, RPL9, UGDH, UGDH-AS1, NSUN7, ENSG00000287182, ENSG00000250906, BEND4, KCTD8, AC107398.3, NIPAL1, CNGA1, TEC, LOC124900185, SCFD2, FIP1L1,
ENSG00000282278, GSX2, AC111194.1, KDR, SRD5A3, ENSG00000288695, SRD5A3-AS1, SRP72, ENSG00000289393, SPMAP2L, SPINK2, POLR2B, NOA1, EPHA5, EPHA5-AS1, RNU1-63P, UTP3, MOB1B, MOB1B-AS1, RASSF6, PPBPP2, MTHFD2L, AC093677.2, PARM1, CXCL10,
CXCL11, STBD1, ENSG00000289515, SOWAHB, CNOT6L, ENSG00000289379, ANXA3, AC112253.1, ENSG00000239793, ENSG00000248408, BMP3, RASGEF1B, ENSG00000234568, ENSG00000270842, CDS1, C4orf36, DMP1-AS1, SNCA, SMARCAD1, SMARCAD1-DT, PDLIM5, ENSG00000227118, ADH1C, ENSG00000279913, LAMTOR3,
RNU6-462P, ENSG00000248161, NFKB1, AF213884.3, CENPE, TET2, ENSG00000249264, ARHGEF38, ENSG00000250522, LEF1, ENSG00000250485, RPL34, RPL34-DT, ETNPPL, SEC24B, SEC24B-AS1, MCUB, PLA2G12A, RN7SL275P, PITX2, LOC105377366, ENSG00000288691, ENSG00000243280, UGT8, NDST3,
GTF2IP12, ENSG00000291203, SMIM43, PP12613, BBS7, BBS7-DT, TRPC3, BLTP1, IL2, IL21, SPRY1, LOC124900775, FAT4, ENSG00000248491, LINC03140, PCDH10, PCDH10-DT, RN7SL382P, AC112236.2, TBC1D9, ENSG00000273472, RNF150, INPP4B, ENSG00000249806, GUSBP5,
FREM3, AC106871.1, HHIP, HHIP-AS1, RN7SKP235, ENSG00000151611, ENSG00000288998, AC097450.1, RN7SL254P, AC105343.1, PRSS48, AC104819.3, FHIP1A, AC079340.3, AC080078.1, ENSG00000231841, AC106865.2, TLR2, PLRG1, GUCY1A1, GUCY1B1, PDGFC, ENSG00000250622, GLRB, GASK1B-AS1,
PPID, AC093788.1, APELA, TRIM61, LOC391713, AC080188.1, SH3RF1, ENSG00000229204, GALNT7, ENSG00000290017, WDR17, LOC105377557, TRAPPC11, RWDD4, STOX2, AC099343.2, ENSG00000249056, PRIMPOL, AC084871.1, CFAP97, SORBS2-AS1, SORBS2, FAM149A, FAT1, LINC02514,
AC122138.1, ENSG00000250666, SDHA, CCDC127, ENSG00000260774, ENSG00000286001, LOC100310782, ENSG00000250645, BRD9, TRIP13, ENSG00000248949, LINC02982, TERT, CLPTM1L, ENSG00000286388, ENSG00000271119, ENSG00000291055, AC112176.1, LOC124901165, AC025187.1, AC010634.1, NSUN2, SRD5A1, MIR4278, ENSG00000200243,
ENSG00000279450, ENSG00000250106, ANKH, ENSG00000272057, LINC02218, TAF11L3, ENSG00000248693, C5orf22, DROSHA, RPL21P56, ZFR, TMEM183AP2, C1QTNF3, TTC23L, TTC23L-AS1, RPL21P54, RAD1, BRIX1, PRLR, ENSG00000248969, IL7R, SKP2, LMBRD2, CPLANE1, CPLANE1-AS1,
WDR70, RNU6-1190P, GDNF, ENSG00000248539, EGFLAM, EGFLAM-AS2, C9, RPL37, RIMOC1, FBXO4, PRELID3BP5, NIM1K, ENSG00000249888, AC008808.2, ITGA2, ITGA2-AS1, AC008966.2, MOCS2, MOCS2-DT, RPL13AP13, GZMK, AC034238.2, GZMOP, GPX8, MCIDAS,
MTREX, DHX29, PLPP1, ENSG00000248727, MIER3, LINC02101, ENSG00000248884, CCDC125, GTF2H2C, BDP1, LOC105379030, ENSG00000249743, FAM169A, ENSG00000271714, AC116337.3, GCNT4, SUMO2P5, ENSG00000277188, F2R, ENSG00000225407, F2RL1, ENSG00000289924, S100Z, SCAMP1, SCAMP1-AS1,
ENSG00000250330, HOMER1, CMYA5, THBS4-AS1, LINC01337, LINC03195, ATG10, RPS23, VCAN, COX7C, ENSG00000289462, AC093281.2, ARSK, SKIC3, LNPEP, ST8SIA4, ENSG00000289912, MACIR, EFNA5, ENSG00000271849, MAN2A1, CAMK4, STARD4, RN7SKP57, NREP-AS1,
EPB41L4A-DT, SRP19, DCP2, KCNN2, HMGN1P15, LOC105379130, SEMA6A, SEMA6A-AS2, LOX, SNX2, PRDM6, PRDM6-AS1, CSNK1G3, ENSG00000288766, PHAX, SLC12A2, SLC12A2-DT, ENSG00000234758, MEIKIN, ACSL6, ENSG00000231585, ENSG00000281938, AC063976.1, TH2LCRR, IL4,
ENSG00000230612, KIF3A, CCNI2, GDF9, UQCRQ, ENSG00000279691, AC010307.3, FSTL4, VDAC1, AC008608.2, TCF7, ENSG00000250564, CAMLG, MACROH2A1, AC026691.1, NEUROG1, TGFBI, SMAD5, ENSG00000275646, KLHL3, NME5, RNU6-572P, MZB1, RNU5B-4P, NRG2,
ENSG00000254363, HBEGF, ENSG00000283155, IK, NDUFA2, MIR3655, ZMAT2, PCDHB3, AC005618.1, PCDHGB2, RELL2, DELE1, NDFIP1, ENSG00000236714, YIPF5, KCTD16, PPP2R2B, JAKMIP2, ABLIM3, SLC26A2, CSF1R, CAMK2A, TCOF1, SYNPO-AS2, SYNPO,
MYOZ3, ENSG00000250309, IRGM, GPX3, CCDC69, GM2A, MIR6499, GLRA1, SAP30L, SAP30L-AS1, MIR378H, FAXDC2, GEMIN5, MED7, ENSG00000253653, FNDC9, C5orf52, THG1L, LSM11, ENSG00000279204, RNF145, ENSG00000248626, TTC1, PWWP2A, LINC02159,
LOC102546299, AC114321.1, ENSG00000253978, WWC1, ENSG00000289702, KCNIP1, KCNIP1-AS1, FGF18, UBTD2, ENSG00000288737, AC008429.3, RPL26L1, RPL26L1-AS1, KIAA1191, CDHR2, GPRIN1, TSPAN17, ZNF346, RAB24, PRELID1, AC008659.1, AACSP1, ZNF879, ENSG00000278965, ENSG00000253480,
GFPT2, ENSG00000248717, BTNL8, RNU6-1036P, OR2V1, AC008443.4, AC008443.9, ENSG00000247049, ENSG00000233937, DUSP22, ENSG00000287265, IRF4, AL357054.4, ENSG00000287293, FOXQ1, GMDS, GMDS-DT, MIR4645, ENSG00000232999, NQO2, ENSG00000271361, ENSG00000288612, ENSG00000272277, BPHL, AL031963.1,
TUBB2A, PSMG4, RPS25P7, ENSG00000216657, PRP4K, AL138831.1, ENSG00000288548, FARS2-AS2, NRN1, AL139095.5, DSP, DSP-AS1, BMP6, TFAP2A, AL138885.2, AL138885.3, GCNT2, ERVFRD-1, AL022098.1, LOC101928253, AL157373.2, ENSG00000145979, ENSG00000289257, NOL7, ENSG00000261071,
MCUR1, ENSG00000285639, ENSG00000234261, DTNBP1, ENSG00000286631, CAP2, SUMO2P13, KIF13A, ENSG00000289981, CDKAL1, NRSN1, MRS2, ALDH5A1, KIAA0319, AL133268.2, H1-1, H3C1, H2AC4, ENSG00000234816, H2BC3, HFE, H1-4, H4C6, BTN3A2, BTN2A2,
BTN3A1, H4C9, ENSG00000290032, LINC01012, LOC100131289, H2BC13, ENSG00000217862, H3C11, H2BC17, H2AC17, OR2B2, ENSG00000217539, AL121944.1, ZSCAN16, ZKSCAN4, NKAPL, ZSCAN26, ENSG00000276302, PGBD1, ENSG00000286819, Z98745.2, SCAND3, COX8CP1, ENSG00000225173, LINC01623,
ENSG00000224157, TRIM27, ENSG00000204709, RN7SL471P, OR2H4P, GABBR1, ENSG00000270896, TRIM26, TRIM26BP, ENSG00000229068, ATAT1, PPP1R18, NRM, MIR4640, VARS2, MUCL3, SFTA2, PSORS1C1, TCF19, POU5F1, ENSG00000228432, HLA-B, AL671883.3, DDX39B, DDX39B-AS1,
SNORD84, ATP6V1G2-DDX39B, LTB, C6orf47, LY6G5C, MPIG6B, DDAH2, VARS1, HSPA1A, HSPA1L, HSPA1B, ENSG00000289829, ZBTB12, WHR1, DXO, FKBPL, PRRT1, PBX2, GPSM3, LINC03219, ENSG00000289559, BRD2, ENSG00000225463, ITPR3, MIR3934,
LINC01016, GRM4, RPL7P25, ANKS1A, TCP11, ENSG00000272374, ZNF76, ARMC12, ENSG00000232909, MAPK13, BRPF3, KCTD20, PXT1, CPNE5, PPIL1, PIM1, MDGA1, BTBD9-AS1, KCNK17, KIF6, LRFN2, ENSG00000237947, FRS3, PRICKLE4, TOMM6,
BYSL, MED20, ENSG00000288721, TRERF1, MRPL2, KLC4, PTK7, SRF, TJAP1, VEGFA, AL136131.3, LINC01512, LOC124901321, ENSG00000231881, MYMX, SLC29A1, DRC5, CDC5L, SUPT3H, ENPP5, RCAN2, CYP39A1, SLC25A27, TNFRSF21, CD2AP,
ENSG00000270761, ENSG00000164393, RN7SKP116, CENPQ, MMUT, GSTA4, RN7SK, LOC128031835, GCLC, SACK1B, COL21A1, ENSG00000231441, LINC00680, LOC101927293, ENSG00000283352, SCAT8, COL19A1, LMBRD1, SDHAF4, ENSG00000262803, B3GAT2, ENSG00000285844, KHDC1, ENSG00000229862, MYO6,
SH3BGRL2, CYB5R4, NT5E, ENSG00000280232, ENSG00000234426, PNRC1-DT, ANKRD6, ENSG00000226455, BACH2, ENSG00000260271, ENSG00000224944, TYMSP1, NDUFAF4, KLHL32, ENSG00000289501, COQ3, LIN28B, LIN28B-AS1, ENSG00000290011, ENSG00000286084, MTRES1, RPS24P12, ENSG00000233511, FOXO3, FIG4,
AK9, METTL24, GTF3C6, RPF2, ENSG00000226440, ENSG00000281613, LOC105377953, LINC02541, HS3ST5, NT5DC1, LOC124901385, TSPYL4, ZUP1, VGLL2, ENSG00000287253, ENSG00000219703, DCBLD1, SLC35F1, MAN1A1, AL078600.1, TPD52L1, HDDC2, HEY2-AS1, HINT3, TRMT11,
KIAA0408, MTCL3, ENSG00000255330, LAMA2, ENSG00000226149, ARHGAP18, TMEM244, L3MBTL3, CCN2, RPS12, SNORD101, LOC128092253, SLC2A12, Z84486.1, ENSG00000290029, LINC01010, MIR3662, HBS1L, LOC124901405, PDE7B-AS1, ENSG00000216519, MAP7, RPL7AP37, OLIG3, AL591468.2,
LOC124900217, REPS1, ENSG00000286452, HIVEP2, ENSG00000217495, PHACTR2, LTV1, LOC100131041, PLAGL1, SF3B5, ENSG00000289850, ADGB-DT, UST, LOC124901426, AL031056.2, ENSG00000289045, KATNA1, LOC645967, NUP43, LRP11, RAET1E-AS1, CCT7P1, RAET1E, ENSG00000285991, ENSG00000216621,
ULBP2, MTHFD1L, HSPA8P15, CCDC170, ESR1, SYNE1, RPL27AP6, IPCEF1, RPL31P29, TIAM2, ZDHHC14, AL117344.2, SNX9, SERAC1, GTF2H5, TULP4, RN7SL173P, SOD2, WTAP, LOC112267969, AL139393.2, MAP3K4, MAP3K4-AS1, C6orf118, ENSG00000112541,
LINC00602, TBXT, LNCDAT, ENSG00000280991, CCR6, AL611929.1, ENSG00000226445, WDR27, C6orf120, ENSG00000285733, ERMARD, DYNLT2, LOC285804, AC093627.3, PDGFA, PRKAR1B-AS1, DNAAF5, PRKAR1B, SUN1, CYP2W1, GPER1, CHLSN, INTS1, TMEM184A, ELFN1,
ENSG00000205971, SNX8, BRAT1, GNA12, CARD11, FOXK1, PAPOLB, AC092171.4, MIR589, ACTB, RNF216, CCZ1, EIF2AK1, USP42, ZDHHC4, ZNF316, ZNF12, LOC107986763, UMAD1, ENSG00000283549, THSD7A, TMEM106B, SCIN, AHR, ENSG00000236318,
SP4, ENSG00000290069, CDCA7L, RAPGEF5, TOMM7, ENSG00000286703, MALSU1, RPS2P32, NPY, ENSG00000234999, SPMIP4, LINC03007, KIAA0087, ENSG00000280255, HOXA4, HOXA9, HOXA10, HOXA13, ENSG00000276609, AC004080.17, EVX1, EVX1-AS, ENSG00000223813, SCRN1, PLEKHA8,
ENSG00000283618, NOD1, ENSG00000196295, ENSG00000281039, MINDY4, AVL9, DPY19L1, ENSG00000287249, ENSG00000290087, RPS17P13, STARD3NL, TRGJ1, TRGV9, TRGV5P, TRGV3, TRGV1, VPS41, INHBA-AS1, INHBA, ENSG00000290065, HECW1-IT1, URGCP, URGCP-MRPS24, POLR2J4, ENSG00000273432,
ENSG00000290872, SNHG15, SNORA9, SEPTIN7P2, ENSG00000291208, LINC03209, AC004870.2, LINC03211, ABCA13, IKZF1, DDC-AS1, LANCL2, MRPS17, NIPSNAP2, ZNF107, ENSG00000152926, ENSG00000289108, RSL24D1P3, ENSG00000226767, LINC00174, LINC03011, AUTS2, CT66, TYW1B, RN7SL625P,
GTF2IP4, SPDYE10, BAZ1B, VPS37D, LIMK1, PMS2P2, STAG3L1, CCL24, POR, MIR4651, STYXL1, MDH2, RNU6-863P, SRRM3, YWHAG, LINC03009, CCDC146-AS1, GSAP, RSBN1L, APTR, PHTF2, TMEM60, ENSG00000232756, RNU6-849P, GNAI1,
ENSG00000279326, ELAPOR2, CROT, TP53TG1, ENSG00000273623, ENSG00000276185, SRI, AC003991.1, STEAP4, STEAP2, STEAP2-AS1, CFAP69, ENSG00000289836, TVP23CP1, MTERF1, LOC112267986, LRRD1, AC000065.2, AC000065.1, CDK6, CDK6-AS1, BET1, CASD1, ENSG00000275834, ASNS,
LMTK2, TECPR1, BRI3, RPS3AP26, BAIAP2L1, NPTX2, ENSG00000288889, TMEM130, ARPC1B, PTCD1, CPSF4, ZBED8L, CYP3A51P, GJC3, AC004522.3, ZKSCAN1, ZSCAN21, COPS6, TAF6, CNPY4, ZCWPW1, ENSG00000289760, AGFG2, ENSG00000184414, ENSG00000289886,
PCOLCE, TFR2, POP7, AP1S1, ENSG00000232445, CUX1, RNU6-1136P, SLC26A5, SLC26A5-AS1, RELN, ORC5, KMT2E, ENSG00000239569, ENSG00000271482, ENSG00000244490, RINT1, ATXN7L1, NAMPT-AS1, DUS4L, COG5, DUS4L-BCAP29, SLC26A4, ENSG00000233705, LOC124901861, LRRN3,
IMMP2L, ENSG00000287011, ENSG00000180019, GPR85, FOXP2, TES, ENSG00000279086, MET, ENSG00000275054, TSPAN12, FAM3C, RNU6-11P, GPR37, SND1, ENSG00000240790, LRRC4, ENSG00000289434, CALU, FLNC-AS1, ENSG00000241102, TSPAN33, SMO, STRIP2, SMKR1, NRF1,
AC078846.1, AC084864.1, KLHDC10, TMEM209, SSMEM1, CPA1, ENSG00000229858, H4P1, MIR29B1, MIR29A, AC058791.1, PODXL, AKR1B15, AGBL3, AC083862.2, WDR91, CNOT4, NUP205, TRPC6P8, LOC105375523, DGKI, ENSG00000289438, CREB3L2, SVOPL, ENSG00000223721,
ATP6V0A4, TMEM213, CLEC2L, TBXAS1, HIPK2, SLC37A3, RAB19, ADCK2, TAS2R4, PRSS59P, ENSG00000242736, TRBV7-3, ENSG00000239944, TRBV10-1, TRBV10-2, TRBV12-2, TRBV6-6, TRBV6-7, TRBV13, TRBV12-4, TRBV12-5, TRBV14, TRBV15, TRBJ2-3, TRBJ2-4,
TRBJ2-5, TRBJ2-6, TRBJ2-7, ENSG00000290099, AC245427.1, TRPV5, TMEM139, ENSG00000272619, TAS2R62P, ENSG00000214035, RNY4, RNY1, GHET1, ENSG00000215311, KRABD3, ATP6V0E2, ATP6V0E2-AS1, ZNF775, LOC728743, GIMAP8, EIF2AP1, GIMAP7, ENSG00000213205, GIMAP1, GIMAP1-GIMAP5,
ENSG00000241134, TMEM176A, TMEM176B, AOC1, ABCB8, FASTK, TMUB1, ASB10, ABCF2, ABCF2-H2BK1, SMARCD3, NUB1, MIR3907, CRYGN, ENSG00000290095, PAXIP1, PAXIP1-DT, ENSG00000289248, INSIG1, INSIG1-DT, LOC105375594, CNPY1, ENSG00000289418, MIR595, NCAPG2,
LINC00689, AC007269.1, ENSG00000253166, AC026950.2, DLGAP2, ARHGEF10, KBTBD11-AS1, ENSG00000288782, LINC03021, MCPH1, MCPH1-DT, AF233439.2, FAM66B, LINC02950, CLDN23, ERI1, ENSG00000253887, LOC105379230, MIR124-1HG, LOC101929269, NEIL2, TUSC3, AC011586.1, FGF20, SLC7A2,
LPL, LZTS1, LINC03023, LINC02153, ENSG00000280215, DOK2, XPO7, FGF17, DMTN, FHIP2B, NUDT18, HR, HRURF, POLR3D, MIR320A, SLC39A14, CCAR2, RHOBTB2, RHOBTB2-AS1, TNFRSF10B-AS1, TNFRSF10A, TNFRSF10A-DT, AC100861.2, ENSG00000289584, LOXL2-AS1,
ENSG00000289461, NKX3-1, NKX2-6, AC012574.1, ENSG00000253535, KCTD9, CDCA2, EBF2, PNMA2, CLU, ESCO2, MIR4287, SCARA5, ELP3, ZNF395, FBXO16, FZD3, EXTL3, ENSG00000285601, AC084262.1, MIR3148, LEPROTL1, ENSG00000289334, GTF2E2, PPP2CB,
WRN, PURG, AC068672.1, AC124067.1, ZNF703, ENSG00000233170, RAB11FIP1, PLPP5, LINC03042, ENSG00000289104, AC067817.2, PLEKHA2, ADAM9, TM2D2, AC007991.3, AC104393.1, AC027702.1, ENSG00000289603, POLB, AC090739.1, POMK, CEBPD, MCM4, PRKDC, ENSG00000279881,
ENSG00000233858, PCMTD1, ENSG00000228801, ENSG00000254314, MRPL15, RNU4-50P, CHD7, AC113143.3, AC022182.1, PDE7A, ENSG00000272192, ENSG00000285655, SGK3, CPA6, EYA1, ENSG00000253784, RDH10-AS1, STAU2-AS1, ENSG00000253383, UBE2W, ENSG00000258677, ENSG00000286113, TMEM70, LY96, AC087627.1,
JPH1, MIR2052, CRISPLD1, PKIA, ZC2HC1A, ENSG00000286675, LOC124901966, TPD52, RNU2-71P, PAG1, ZFAND1, RBIS, CA1, ENSG00000254380, CPNE3, RIPK2, RNU6-925P, RNA5SP273, CIBAR1, CIBAR1-DT, CDH17, RAD54B, ESRP1, INTS8, CCNE2,
MIR3150BHG, MIR3150A, MIR3150B, AC068189.1, CFAP418-AS1, POP1, RIDA, NIPAL2, RPL19P14, ENSG00000237704, POLR2K, MIR4471, AP003472.2, ENSG00000253666, ANKRD46, SLEAR, ZNF706, LINC02845, ENSG00000253633, ENSG00000253320, RPL5P24, ATP6V1C1, AP003550.1, ENSG00000250929, FZD6,
LOC105369147, CTHRC1, RIMS2, AC012564.1, TRMT10BP1, TRHR, SYBU, CSMD3, AC055788.1, TRPS1, RNA5SP276, RAD21, RAD21-AS1, MIR3610, ENPP2, SNTB1, ENSG00000272502, HAS2-AS1, HAS2, CDK5P1, SACK1A, SACK1A-AS1, FAM91A1, ENSG00000255313, AC100858.4,
ZNF572, LINC02964, LRATD2, AC018714.2, MYC, PVT1, MIR1204, ENSG00000278324, MIR1205, AC100822.1, LOC124902022, ENSG00000253720, ENSG00000289316, ENSG00000289050, ENSG00000289906, AC133634.1, LOC101927798, LOC101927822, AC105180.2, ZFAT-AS1, ENSG00000276140, ENSG00000277732, ENSG00000289405, AC083843.2, TRAPPC9,
ENSG00000279766, ENSG00000280303, ENSG00000280035, PTP4A3, TSNARE1, AC134682.1, JRK, AC108002.1, LY6S-AS1, LY6H, TOP1MT, AC067930.3, GSDMD, LOC100310756, EEF1D, ENSG00000254812, ZNF623, ENSG00000254973, SCRIB, EPPK1, ENSG00000204791, CYC1, SHARPIN, MAF1, VPS28,
TONSL, KIFC2, TMEM276-ZFTRAF1, TMEM276, C8orf82, AC084125.3, ZNF251, RPL8, MIR6850, ZNF7, COMMD5, ZNF16, ZNF252P-AS1, ZNF252P, C8orf33, ZNG1A, RN7SL592P, AL137071.1, GLIS3, SLC1A1, PLPP6, RCL1, AL135786.2, PLGRKT, RIC1,
INCR1, AL354707.1, DMAC1, AL135923.1, PTPRD-AS1, LURAP1L, AL159169.3, RNU6-559P, ENSG00000291185, TTC39B, DENND4C, FOCAD, FOCAD-AS1, KLHL9, AL353732.1, CDKN2A, CDKN2B-AS1, AL449423.1, CDKN2B, MOB3B, ENSG00000285103, ACO1, TOPORS, ENSG00000288684, B4GALT1,
B4GALT1-AS1, SPINK4, TRBV23OR9-2, TRBV24OR9-2, TRBV26OR9-2, TRBV29OR9-2, PRSS3, RNU4ATAC11P, UBAP1, ENHO, CCL21, PIGO, PIGO-AS1, STOML2, SIT1, TPM2, HINT2, ENSG00000213866, GLIPR2, GNE, AL512604.3, EBLN3P, GRHPR, POLR1E, ALDH1B1,
ENSG00000237846, ENSG00000284116, ADGRF5P1, ENSG00000232815, ENSG00000172014, ZNF658, LINC01506, PRKACG, CFAP95, CFAP95-DT, KLF9, ENSG00000289163, ZFAND5, ENSG00000288865, RORB, NMRK1, GCNT1, GNA14, ENSG00000232494, ENSG00000260564, IDNK, GKAP1, LOC124900638, NTRK2, ENSG00000213711,
NAA35, LINC02834, LOC105376127, CTSL, AL772337.2, NXNL2, LINC02843, MIR3153, DIRAS2, ENSG00000229694, LOC105379829, NFIL3, ROR2, ENSG00000290645, OGN, IPPK, AL390760.1, LOC101928014, PTPDC1, ZNF169, LINC02603, SLC71A2, MIR23B, MIR3074, MIR27B,
MIR24-1, AL354861.2, AL354861.3, CDC14B, PRXL2C, AL589843.1, ZNF782, SLC71A3P, HEMGN, ANKS6, NR4A3, ERP44, INVS, ALDOB, ENSG00000270982, SLC44A1, RAD23B, ELP1, ABITRAM, TMEM245, EPB41L4B, PALM2AKAP2, C9orf152, ECPAS, ZNF483,
SHOC1, RNU6-1013P, ENSG00000259953, PTBP3, ZFP37, RNF183, HDHD3, ZNF618, COL27A1, AKNA, WHRN, ATP6V1G1, ENSG00000230284, TNFSF8, MEGF9, LOC645482, RBM18, MRRF, RC3H2, ZBTB6, RABGAP1, ENSG00000286718, MIR181A2, MIR181B2, NR6A1,
RPL35, ENSG00000235332, GAPVD1, ENSG00000214761, AL161731.1, ZBTB34, AL450263.1, CDK9, MIR2861, FPGS, MIR4672, EEIG1, AL360268.2, ENSG00000234771, BBLN, DNM1, URM1, SPTAN1, LOC101929270, DYNC2I2, ZDHHC12, ENSG00000223478, ENDOG, PHYHD1, SH3GLB2,
DOLPP1, AL592211.2, LINC01503, ENSG00000226355, TOR1B, MIR6855, ENSG00000288956, FNBP1, ASS1, ENSG00000289933, EXOSC2, LOC128092248, QRFP, MED27, TTF1, AL445645.1, AK8, SPACA9, SURF6, FAM163B, AC002101.1, SARDH, VAV2, BRD3OS, BRD3,
WDR5, ENSG00000273249, AL669970.2, COL5A1, MRPS2, PIERCE1, LOC102723971, NACC2, QSOX2, CCDC187, CARD9, ENSG00000289701, PMPCA, ENTR1, MIR126, AGPAT2, SNHG7, CCDC183, RABL6, ENSG00000213212, EDF1, PTGDS, ENSG00000284341, ABCA2, LINC02908,
FUT7, NPDC1, SAPCD2, TMEM210, TMEM203, NDOR1, TOR4A, NRARP, ARRDC1, ENSG00000283411, ENSG00000255585, ENSG00000290588, MT-ND1, MT-TL1, MT-TV, MT-RNR2, MT-ND2, MT-TI, MT-TQ, MT-TM, MT-ND5, MT-TH, MT-TS2, MT-TL2, MT-ND6,
MT-CYB, MT-TE, MT-TT, MT-TP, PLCXD1, PPP2R3B, AL732314.6, AL672277.1, CRLF2, SLC25A6, ENSG00000169093, AKAP17A, ENSG00000289620, ENSG00000169084, ZBED1, CD99P1, MIR6089, LINC03112, XG, ARSF, PRKX, HADHBP1, NLGN4X, STS, PUDP,
MIR4767, TBL1X, HCCS, HCCS-DT, ENSG00000288817, TMSB4X, LOC105373133, ENSG00000289959, GPM6B, GEMIN8, MOSPD2, FANCB, PIR, ZRSR2, SYAP1, TXLNG, REPS2, LOC101928389, CDKL5, PPEF1, ENSG00000237836, BCLAF3, CNKSR2, LOC124905258, MBTPS2,
PRDX4, ENSG00000289472, POLA1, GK, ENSG00000232370, RNU7-7P, MID1IP1, AF241728.2, ENSG00000238123, ENSG00000270759, ENSG00000288856, CXorf38, ENSG00000223714, DDX3X, PPP1R2C, MAOA, ENSG00000270069, ENSG00000231566, ENSG00000196741, TIMP1, ZNF81, WDR13, VN1R110P, AC231533.1, GLOD5,
PQBP1, TIMM17B, PIM2, RNU6-722P, TFE3, CCDC120, PLP2, PRICKLE3, SYP, CCDC22, FOXP3, PPP1R3F, ENSG00000286181, ENSG00000290184, AC232271.1, USP27X-DT, USP27X, CLCN5, NUDT11, GSPT2, TSPYL2, PHF8, FAM120C, WNK3, MAGEH1,
MIR4536-2, MIR4536-1, ENSG00000227486, UBQLN2, NBDY, AL034397.2, EDA2R, PJA1, NALF2, EDA, GDPD2, DLG3, DLG3-AS1, SLC7A3, SNX12, FOXO4, CXorf65, GCNA, NHSL2, PHKA1, SLC16A2, NEXMIF, UPRT, ZDHHC15, FGF16,
MAGT1, TAF9B, CYSLTR1, RTL3, GPR174, ITM2A, RPS6KA6, FAM133A, NAP1L3, CSTF2, XKRX, RPL36A, RPL36A-HNRNPH2, ARMCX5, ARMCX5-GPRASP2, GPRASP2, BEX1, BEX4, BEX3, TCEAL4, RAB9B, TMSB15B, ENSG00000231728, CLDN2, RBM41,
NXT2, TMEM164, PAK3, AMOT, PLS3, DOCK11, SLC25A43, SLC25A5, SLC25A5-AS1, NKRF, ENSG00000289864, RNF113A, NDUFA1, TMEM255A, LAMP2, STAG2, ENSG00000232412, PRR32, SMARCA1, ENSG00000235189, BCORL1, ENOX2, FIRRE, HS6ST2, PHF6,
HPRT1, RTL8B, RTL8A, SMIM10L2B, SMIM10L2A, ENSG00000219930, HTATSF1, CD40LG, ATP11C, ENSG00000176289, AC244197.2, EOLA2, EOLA2-DT, MIR2114, LOC124905237, ENSG00000232249, ENSG00000224963, DUSP9, BCAP31, ABCD1, PLXNB3, SRPK3, NAA10, PLXNA3, LAGE3,
FAM3A, IKBKG, G6PD, DKC1, VBP1, RAB39B, TRPC6P1, ZFY, LINC00278, ENSG00000233070, PRKY, TMSB4Y, ENSG00000290853, TXLNGY, BCORP1

Transcription factor: MYB (MYB proto-oncogene, transcription factor)
